Bardet-Biedl syndrome 7
Xenopus laevis, Alliance of Genome Resources disease annotations

A Bardet-Biedl syndrome characterized by retinitis pigmentosa, postaxial polydactyly, impaired intellectual development, obesity, renal anomalies, and hypogenitalism that has material basis in homozygous mutation in the BBS7 gene on chromosome 4q27.

Identifier: DOID:0110129
Synonyms: BBS7; BBS7-RELATED CILIOPATHY; BBS7-related condition
Parent terms: is a Bardet-Biedl syndrome
Evidence codes: IEA electronic annotation

Associated genes (1):
- bbs7.L (Bardet-Biedl syndrome 7 L homeolog): implicated via orthology, IEA based on BBS7 (Hsa)
